Organism: Rattus norvegicus
Source: Rat Genome Database disease ontology annotations
Evidence codes: ISO sequence orthology

Genes annotated directly (1):
- Mcee (methylmalonyl CoA epimerase): ISO from CTD; ISO from OMIM; ISO from ClinVar PMID:16697227

Disease: Methylmalonyl-CoA Epimerase Deficiency
Identifier: DOID:9000454
Synonyms: MCEE-RELATED CONDITION; METHYLMALONIC ACIDEMIA DUE TO METHYLMALONYL-COA EPIMERASE DEFICIENCY; Methylmalonyl-CoA Racemase Deficiency
Parent terms: is a amino acid metabolic disorder
